Organism: Homo sapiens
Source: Harmonizome dataset DisGeNET Gene-Phenotype Associations
Set type: phenotype
Association: gene-phenotype associations curated from genetic association studies
Measurement: genetic association by data aggregation from genome-wide association and other genetic association studies

Genes (8):
GDAP1, KIF1B, LMNA, LRSAM1, MFN2, MPZ, RAB7A, SLC12A6

Gene list: Axonal Degeneration/Regeneration
A pattern of simultaneous degeneration and regeneration of axons (see comment). (Human Phenotype Ontology, HP_0003378)
Link: https://www.disgenet.org/browser/0/1/0/C1968790
